Organism: Danio rerio
Source: FishEnrichr library GO Biological Process 2018
Set type: genes annotated to a Gene Ontology biological process

Genes (28):
- agk (acylglycerol kinase)
- chchd4a (coiled-coil-helix-coiled-coil-helix domain containing 4a)
- dnajc15 (DnaJ heat shock protein family (Hsp40) member C15)
- dnajc19 (DnaJ heat shock protein family (Hsp40) member C19)
- dnlz (DNL-type zinc finger)
- grpel1 (GrpE like 1, mitochondrial)
- grpel2 (GrpE like 2, mitochondrial)
- hspd1 (heat shock protein family D (Hsp60) member 1)
- pam16 (presequence translocase associated motor 16)
- pex1 (peroxisomal biogenesis factor 1)
- pex10 (peroxisomal biogenesis factor 10)
- pex12 (peroxisomal biogenesis factor 12)
- pex6 (peroxisomal biogenesis factor 6)
- romo1 (reactive oxygen species modulator 1)
- si:dkey-118j18
- timm10 (translocase of inner mitochondrial membrane 10 homolog (yeast))
- timm13 (translocase of inner mitochondrial membrane 13 homolog (yeast))
- timm17a (translocase of inner mitochondrial membrane 17 homolog A (yeast))
- timm17b (translocase of inner mitochondrial membrane 17 homolog B (yeast))
- timm22 (translocase of inner mitochondrial membrane 22 homolog (yeast))
- timm23a (translocase of inner mitochondrial membrane 23 homolog a (yeast))
- timm23b (translocase of inner mitochondrial membrane 23 homolog b (yeast))
- timm29 (translocase of inner mitochondrial membrane 29)
- timm44 (translocase of inner mitochondrial membrane 44 homolog (yeast))
- timm50 (translocase of inner mitochondrial membrane 50 homolog (S. cerevisiae))
- tomm20b (translocase of outer mitochondrial membrane 20b)
- tomm40 (translocase of outer mitochondrial membrane 40 homolog (yeast))
- tomm40l (translocase of outer mitochondrial membrane 40 homolog, like)

Gene list: protein transmembrane import into intracellular organelle (GO:0044743)
